GO term: magnesium ion transmembrane transporter activity
Species: Xenopus laevis
Database: Gene Ontology annotations
Description: Enables the transfer of magnesium (Mg) ions from one side of a membrane to the other.
Identifier: GO:0015095
Parent terms: is a metal ion transmembrane transporter activity
Aspect: molecular function
Evidence codes: IEA electronic annotation; ISS sequence or structural similarity

Genes annotated directly (2):
- mmgt1.L (membrane magnesium transporter 1 L homeolog): enables, ISS
- mmgt1.S (membrane magnesium transporter 1 S homeolog): enables, ISS

Genes annotated directly: enables, IEA (10):
- MGC108429.L (MGC108429 protein L homeolog)
- nipa1.L (NIPA magnesium transporter 1 L homeolog)
- nipa2.S (NIPA magnesium transporter 2 S homeolog)
- nipal1.L (NIPA-like domain containing 1 L homeolog)
- nipal2.L (NIPA-like domain containing 2 L homeolog)
- nipal2.S (NIPA-like domain containing 2 S homeolog)
- nipal3.L (NIPA-like domain containing 3 L homeolog)
- nipal3.S (NIPA-like domain containing 3 S homeolog)
- nipal4.L (NIPA-like domain containing 4 L homeolog)
- nipal4.S (NIPA-like domain containing 4 S homeolog)
